Gene set: NFU1
Species: Homo sapiens
Database: Harmonizome dataset Pathway Commons Protein-Protein Interactions
Description: NFU1 iron-sulfur cluster scaffold. This gene encodes a protein that is localized to mitochondria and plays a critical role in iron-sulfur cluster biogenesis. The encoded protein assembles and transfers 4Fe-4S clusters to target apoproteins including succinate dehydrogenase and lipoic acid synthase. Mutations in this gene are a cause of multiple mitochondrial dysfunctions syndrome-1, and pseudogenes of this gene are located on the short arms of chromosomes 1 and 3. Alternatively spliced transcript variants encoding multiple isoforms have been observed for this gene. [provided by RefSeq, Dec 2011] (NCBI Entrez Gene Database, 27247)
Link: http://www.ncbi.nlm.nih.gov/gene/27247
Set type: interacting protein
Association: protein-protein associations from low-throughput or high-throughput protein-protein interaction data
Measurement: association by data aggregation

Genes (51):
AHCY, ALMS1, ANAPC1, ARHGEF12, DOHH, EIF3A, EIF3B, EIF3C, EIF3D, EIF3E, EIF3F, EIF3G, EIF3H, EIF3I, EIF3K, EIF3L, EIF3M, EML3, EPM2A, EPPK1, FKBP4, FLAD1, FOXC1, GAK, GOLGA1,
HERC2, HIRA, LGALS3BP, LIMD1, MCL1, MSH2, NFAT5, NOA1, NRF1, OSBPL3, OSBPL6, PARP4, PDIA4, POLE, POLE3, POLE4, PPP2CB, PUM2, RCN1, RECQL, SARS1, SH3BP4, TRPS1, UBR4, VBP1,
ZNRD2
